Organism: Homo sapiens
Source: Harmonizome dataset COSMIC Cell Line Gene CNV Profiles
Set type: cell line
Association: gene-cell line associations by copy number variation of gene across cell lines
Measurement: copy number variation by microarray

High copy number (132):
SEC16A MIR4674 INPP5E PMPCA C9orf163 STPG3 ABCA2 MIR3621 NSMF NELFB SNORA17A SLC34A3 AGPAT2 RNF224 CIMIP2A PTGDS NDOR1 ARRDC1 LCN15 LCN10 TUBBP5 PAXX MIR548H3 MIR126 PNPLA7
SSNA1 TMEM141 TPRN NOXA1 TOR4A MRPL41 EGFL7 MIR602 TUBB4B CACNA1B ZMYND19 LOC100128593 LCN8 NRARP TMEM203 EXD3 ENTPD8 DIPK1B ANAPC2 EHMT1 SNHG7 LCN6 LCNL1 CLIC3 RNF208
LRRC26 SAPCD2 LINC02908 GRIN1 MAN1B1 NPDC1 FUT7 ENTPD2 DPP7 UAP1L1 SNORA17B RPRD1A C18ORF21 ELP2 MOCOS SLC39A6 SAMD9L SAMD9 AKAP9 BET1 KRIT1 GATAD1 TFPI2 HEPACAM2 ERVW-1
CYP51A1 LRRD1 RBM48 MGC16142 ANKIB1 PEX1 GNG11 MIR4652 FAM133B GNGT1 CASD1 VPS50 SGCE COL1A2 PEG10 CDK6 GAL MIR489 MIR653 CALCR PPP1R9A TESMIN CPT1A MRPL21 IGHMBP2
MRGPRD MRGPRF SHANK2-AS3 MIR3664 TPCN2 FADD MIR548K MYEOV PPFIA1 ANO1 CTTN FGF3 FGF4 CCND1 FGF19 LTO1 NOTCH1 MIR4673 C8G EDF1 RABL6 FBXW5 MIR4292 LCN12 MAMDC4
PHPT1 AJM1 MIR4479 TRAF2 FHOD3 SHANK2-AS1 SHANK2

Low copy number (5):
C2CD3 LINC00907 ATG10 KMT2C LINGO2

Set: PE/CA-PJ15
cell line derived from upper_aerodigestive_tract (Cancer Cell Line Encyclopedia)
